negative regulation of vasculogenesis
Macaca mulatta, Gene Ontology annotations

Any process that stops, prevents or reduces the frequency, rate or extent of vasculogenesis.

Identifier: GO:2001213
Synonyms: negative regulation of vascular morphogenesis
Parent terms: is a negative regulation of cell differentiation; is a regulation of vasculogenesis
Regulates: negatively regulates vasculogenesis
Aspect: biological process
Evidence codes: IEA electronic annotation

Genes annotated directly (1):
- UCN2 (urocortin 2): involved in, IEA
